Organism: Caenorhabditis elegans
Source: WormEnrichr library GO Biological Process GeneRIF
Set type: genes linked to the term through PubMed papers that mention both

Genes (27):
- let-7 (ncRNA)
- acn-1 (Inactive angiotensin-converting enzyme-related protein)
- atf-2 (Transcription factor atf-2)
- daf-16 (Forkhead box protein O)
- zmp-2 (Matrix metalloproteinase-B)
- mrg-1 (Mortality factor related protein 1)
- hlh-28 (BHLH domain-containing protein)
- lin-42 (PAS domain-containing protein;Period protein homolog lin-42)
- tbg-1 (Tubulin gamma chain)
- dbl-1 (Protein dbl-1)
- hlh-29 (BHLH domain-containing protein)
- daf-12 (Nuclear hormone receptor HR3;Nuclear hormone receptor family member daf-12)
- lon-8 (Protein lon-8)
- tat-2 (Phospholipid-transporting ATPase)
- elt-1 (GATA-type domain-containing protein;Transcription factor elt-1)
- unc-55 (Nuclear hormone receptor unc-55)
- pst-1 (Adenosine 3'-phospho 5'-phosphosulfate transporter 1)
- elt-7 (Transcription factor elt-7)
- set-2 (Histone-lysine N-methyltransferase set-2)
- mdf-1 (uncharacterized protein)
- unc-85 (putative histone chaperone asf-1)
- ces-2 (Transcription factor ces-2)
- hpl-2 (Chromobox protein homolog hpl-2)
- pst-2 (Adenosine 3'-phospho 5'-phosphosulfate transporter 2)
- lin-35 (Retinoblastoma-like protein homolog lin-35)
- vab-3 (Paired box protein 6 homolog)
- hpl-1 (Chromobox protein homolog hpl-1)

Set: regulation of post-embryonic development (GO:0048580)
